# T66-Lung Male 1W

Organism: Rattus norvegicus
Source: Enrichr library MoTrPAC 2023
Set type: genes responding to endurance training in rat tissues
Resource: https://motrpac-data.org/

Up-regulated or higher (27):
Cdkn1c AABR07064503.1 Col4a3 Gpr68 AABR07061068.2 Clip1 Myh14 LOC108348081 Galnt18 AABR07029963.1 Rock1 AC129815.1 Evpl Susd2 AABR07065645.2 Plat Robo2 Cpne1 AABR07060992.1 Timp3 Krt7 Erbb3 Wnt4 Itprip Nckap1
Ppl C15h8orf58

Down-regulated or lower (9):
Agt, Ctsc, Ctsz, Fam131a, Gsap, Ltbp1, Natd1, Pld3, Zfp84
